# Ocular hypertension

Organism: Homo sapiens
Source: Human Phenotype Ontology gene annotations

Intraocular pressure that is 2 standard deviations above the population mean.

Genes with this phenotype in their diseases (35):
- ZEB1 (zinc finger E-box binding homeobox 1): Posterior polymorphous corneal dystrophy (ORPHA:98973, very rare)
- NOS3 (nitric oxide synthase 3): Moyamoya Disease 8 (OMIM:621469, 1/1)
- FAS (Fas cell surface death receptor): Vogt-Koyanagi-Harada disease (ORPHA:3437, frequent)
- PXDN (peroxidasin): anterior segment dysgenesis 7 (OMIM:269400, 3/7)
- SLC39A14 (solute carrier family 39 member 14): hyperostosis cranialis interna (OMIM:144755, 1/13)
- ASPH (aspartate beta-hydroxylase): facial dysmorphism-lens dislocation-anterior segment abnormalities-spontaneous filtering blebs syndrome (OMIM:601552, 6/12)
- FOXE3 (forkhead box E3): congenital primary aphakia (OMIM:610256)
- RDH8 (retinol dehydrogenase 8): Stargardt disease 5 (OMIM:621259, 1/1)
- GLIS3 (GLIS family zinc finger 3): neonatal diabetes mellitus with congenital hypothyroidism (OMIM:610199, 2/4)
- COL8A2 (collagen type VIII alpha 2 chain): Posterior polymorphous corneal dystrophy (ORPHA:98973, very rare)
- HLA-A (major histocompatibility complex, class I, A): Birdshot chorioretinopathy (ORPHA:179, very frequent)
- PTPN22 (protein tyrosine phosphatase non-receptor type 22): Vogt-Koyanagi-Harada disease (ORPHA:3437, frequent)
- COL18A1 (collagen type XVIII alpha 1 chain): primary angle-closure glaucoma (OMIM:618880, 5/10)
- LMX1B (LIM homeobox transcription factor 1 beta): Nail-patella syndrome (ORPHA:2614, occasional)
- DSE (dermatan sulfate epimerase): Musculocontractural Ehlers-Danlos syndrome (ORPHA:2953, frequent)
- HLA-DRB1 (major histocompatibility complex, class II, DR beta 1): Vogt-Koyanagi-Harada disease (ORPHA:3437, frequent)
- GRHL2 (grainyhead like transcription factor 2): Posterior polymorphous corneal dystrophy (ORPHA:98973, very rare)
- CHST14 (carbohydrate sulfotransferase 14): Musculocontractural Ehlers-Danlos syndrome (ORPHA:2953, frequent)
- ASB10 (ankyrin repeat and SOCS box containing 10): glaucoma 1, open angle, F (OMIM:603383)
- HMX1 (H6 family homeobox 1): oculoauricular syndrome (OMIM:612109)
- VSX1 (visual system homeobox 1): craniofacial anomalies and anterior segment dysgenesis syndrome (OMIM:614195, 1/3); Posterior polymorphous corneal dystrophy (ORPHA:98973, very rare)
- COL2A1 (collagen type II alpha 1 chain): Spondylometaphyseal dysplasia, 'corner fracture' type (ORPHA:93315, very rare)
- FN1 (fibronectin 1): Spondylometaphyseal dysplasia, 'corner fracture' type (ORPHA:93315, very rare)
- HGD (homogentisate 1,2-dioxygenase): Alkaptonuria (ORPHA:56, occasional)
- PITX3 (paired like homeodomain 3): anterior segment dysgenesis 1 (OMIM:107250)
- MYOC (myocilin): Congenital glaucoma (ORPHA:98976, frequent); Juvenile glaucoma (ORPHA:98977, frequent)
- TEK (TEK receptor tyrosine kinase): glaucoma 3, primary congenital, E (OMIM:617272); Congenital glaucoma (ORPHA:98976, frequent)
- PRSS56 (serine protease 56): isolated microphthalmia 6 (OMIM:613517, 3/9)
- EFEMP1 (EGF-like fibulin extracellular matrix protein 1): Glaucoma 1, Open Angle, H (OMIM:611276, 5/5); Juvenile glaucoma (ORPHA:98977, frequent)
- LTBP2 (latent transforming growth factor beta binding protein 2): Congenital glaucoma (ORPHA:98976, frequent); Weill-Marchesani syndrome 3 (OMIM:614819, 2/12)
- OVOL2 (ovo like zinc finger 2): Posterior polymorphous corneal dystrophy (ORPHA:98973, very rare)
- NFIA (nuclear factor I A): 1p31p32 microdeletion syndrome (ORPHA:401986, occasional)
- CYP1B1 (cytochrome P450 family 1 subfamily B member 1): glaucoma 3A (OMIM:231300); Congenital glaucoma (ORPHA:98976, frequent); Juvenile glaucoma (ORPHA:98977, frequent)
- C1QTNF5 (C1q and TNF related 5): Late-onset retinal degeneration (ORPHA:67042, very rare)
- ADAMTS17 (ADAM metallopeptidase with thrombospondin type 1 motif 17): Weill-Marchesani 4 syndrome, recessive (OMIM:613195, 4/6)

Identifier: HP:0007906
Synonyms: Elevated intraocular pressure; Elevated IOP; High eye pressure; Increased intraocular pressure; Increased IOP; Raised intraocular pressure
Parent terms: is a Asymmetry of intraocular pressure
